Organism: Mus musculus
Source: miEAA, miRTarBase mature

microRNAs (2):
- mmu-miR-301b-3p
- mmu-miR-19b-3p

microRNA set: Ldhb
